Organism: Homo sapiens
Source: CellMarker 2.0
Tissue: Bone marrow
Condition: normal

Marker genes (2):
- CCR6 (C-C motif chemokine receptor 6): experiment (PMID 21338515)
- CCR4 (C-C motif chemokine receptor 4): experiment (PMID 21338515)

Cell type: T helper cell, Bone marrow
Cell Ontology: CL:0000912
Papers: Reduced immunomodulation potential of bone marrow-derived mesenchymal stem cells induced CCR4+CCR6+ Th/Treg cell subset imbalance in ankylosing spondylitis. Arthritis research & therapy 2011 (PMID 21338515)
